Organism: Danio rerio
Source: FishEnrichr library Phenotype GeneRIF Predicted zscore
Set type: genes predicted for the term from their co-expression with genes already linked to it

Genes (85):
- fzd7b (frizzled class receptor 7b)
- pnn (pinin, desmosome associated protein)
- dkc1 (dyskerin pseudouridine synthase 1)
- apela (apelin receptor early endogenous ligand)
- tcf7l1b (transcription factor 7 like 1b)
- dla (deltaA)
- ybx1 (Y box binding protein 1)
- dvl2 (dishevelled segment polarity protein 2)
- smarca4a (SWI/SNF related BAF chromatin remodeling complex subunit ATPase 4a)
- elavl1a (ELAV like RNA binding protein 1a)
- selenoh (selenoprotein H)
- anks3 (ankyrin repeat and sterile alpha motif domain containing 3)
- smo (smoothened, frizzled class receptor)
- vrtn (vertebrae development associated)
- arf5 (ADP-ribosylation factor 5)
- hes6 (hes family bHLH transcription factor 6)
- slc43a1a (solute carrier family 43 member 1a)
- fbl (fibrillarin rRNA 2'-O-methyltransferase)
- snu13b (SNU13 homolog, small nuclear ribonucleoprotein b (U4/U6.U5))
- sae1 (SUMO1 activating enzyme subunit 1)
- stm (starmaker)
- bms1 (BMS1 ribosome biogenesis factor)
- igf2bp1 (insulin like growth factor 2 mRNA binding protein 1)
- her8a (hairy-related 8a)
- dlc (deltaC)
- brd2a (bromodomain containing 2a)
- id1 (inhibitor of DNA binding 1, HLH protein)
- yap1 (Yes1 associated transcriptional regulator)
- tfap2a (transcription factor AP-2 alpha)
- hnf1ba (HNF1 homeobox Ba)
- asb11 (ankyrin repeat and SOCS box containing 11)
- mych (myelocytomatosis oncogene homolog)
- nog1 (noggin 1)
- ryk (receptor like tyrosine kinase)
- slc26a6l1 (solute carrier family 26 member 6, like 1)
- olig4 (oligodendrocyte transcription factor 4)
- rer1 (retention in endoplasmic reticulum sorting receptor 1)
- sox3 (SRY-box transcription factor 3)
- sfrp1a (secreted frizzled-related protein 1a)
- pes1 (pescadillo ribosomal biogenesis factor 1)
- boc (BOC cell adhesion associated, oncogene regulated)
- slc4a2a (solute carrier family 4 member 2a)
- snw1 (SNW domain containing 1)
- clint1a (clathrin interactor 1a)
- sox11a (SRY-box transcription factor 11a)
- nop10 (NOP10 ribonucleoprotein homolog (yeast))
- cdkn1ca (cyclin dependent kinase inhibitor 1Ca)
- wls (Wnt ligand secretion mediator)
- pcdh18b (protocadherin 18b)
- gar1 (GAR1 ribonucleoprotein)
- pbx4 (pre-B-cell leukemia transcription factor 4)
- etv4 (ETS variant transcription factor 4)
- bmp2b (bone morphogenetic protein 2b)
- hspb1 (heat shock protein family B (small) member 1)
- prdm14 (PR domain containing 14)
- zgc:113210 (zgc:113210)
- nkx6-2 (NK6 homeobox 2)
- leo1 (LEO1 component of Paf1/RNA polymerase II complex)
- dpy30 (dpy-30 histone methyltransferase complex regulatory subunit)
- rad51 (RAD51 recombinase)
- tbx16 (T-box transcription factor 16)
- foxg1a (forkhead box G1a)
- psenen (presenilin enhancer, gamma-secretase subunit)
- her1 (hairy-related 1)
- her7 (hairy and enhancer of split related-7)
- gpc4 (glypican 4)
- vox (ventral homeobox)
- fzd7a (frizzled class receptor 7a)
- dld (deltaD)
- ruvbl1 (RuvB-like AAA ATPase 1)
- rbmx (RNA binding motif protein X-linked)
- kri1 (KRI1 homolog)
- hdac1 (histone deacetylase 1)
- zbtb16a (zinc finger and BTB domain containing 16a)
- lfng (LFNG O-fucosylpeptide 3-beta-N-acetylglucosaminyltransferase)
- ebf3a (EBF transcription factor 3a)
- ssrp1a (structure specific recognition protein 1a)
- pou5f3 (POU domain, class 5, transcription factor 3)
- nipblb (NIPBL cohesin loading factor b)
- prdm12b (PR domain containing 12b)
- jun (Jun proto-oncogene, AP-1 transcription factor subunit)
- cxcr4a (C-X-C motif chemokine receptor 4a)
- cdx4 (caudal type homeobox 4)
- ren (renin)
- ccnd1 (cyclin D1)

Gene list: neuromast support cell
